GO term: negative regulation of catecholamine secretion
Species: Bos taurus
Database: Gene Ontology annotations
Description: Any process that stops, prevents, or reduces the frequency, rate or extent of the regulated release of a catecholamine.
Identifier: GO:0033604
Synonyms: down regulation of catecholamine secretion; down-regulation of catecholamine secretion; downregulation of catecholamine secretion
Parent terms: is a regulation of catecholamine secretion; is a negative regulation of amine transport; is a negative regulation of secretion by cell
Regulates: negatively regulates catecholamine secretion
Child terms with annotated genes: negative regulation of norepinephrine secretion (1)
Aspect: biological process
Evidence codes: IBA biological aspect of ancestor; IDA direct assay; IEA electronic annotation

Genes annotated directly (1):
- CHGA (chromogranin A): involved in, IDA PMID:9294131; IEA; IBA

Further genes annotated to more specific terms (1):
ADRA2A
